Organism: Homo sapiens
Source: Probes & Drugs

Targets (7):
- NPC1 (NPC intracellular cholesterol transporter 1): biochemical pActivity 6.45
- KMT2A (lysine methyltransferase 2A): biochemical pActivity 4.65
- RORC (RAR related orphan receptor C): biochemical pActivity 5.55
- FTL (ferritin light chain): biochemical pActivity 4.5
- SMN1 (survival of motor neuron 1, telomeric): biochemical pActivity 4.95
- MEN1 (menin 1): biochemical pActivity 4.65
- RAB9A (RAB9A, member RAS oncogene family): biochemical pActivity 6.2

Compound: PD231091
